systemic lupus erythematosus
Homo sapiens, Rat Genome Database disease ontology annotations

A lupus erythematosus that is an inflammation of connective tissue marked by skin rashes, joint pain and swelling, inflammation of the kidneys and inflammation of the tissue surrounding the heart.

Identifier: DOID:9074
Synonyms: disseminated lupus erythematosus; Libman Sacks disease; lupus erythematosus disseminatus; SLE; SLEH1; SLE - systemic lupus erythematosus
Parent terms: is a connective tissue disease; is a lupus erythematosus; is a Inflammation
Child terms with annotated genes: lupus nephritis (54); Systemic Lupus Erythematosus 17 (1); Systemic Lupus Erythematosus 16 (1); Lupus Vasculitis, Central Nervous System (5); C1q Deficiency (3); Systemic Lupus Erythematosus 18 (1)
Evidence codes: EXP inferred from experiment; HDA high-throughput direct assay; IAGP association of genotype and phenotype; IDA direct assay; IEA electronic annotation; IEP expression pattern; ISO sequence orthology; ISS sequence or structural similarity

Genes annotated directly (167):
- IFIH1: EXP from CTD PMID:19838195; ISS from MouseDO
- SLC15A4: EXP from CTD PMID:19838193
- CD40LG: EXP from CTD PMID:28793932; IEP PMID:20726330; ISO PMID:9036998; 1 more
- MBL2: IAGP PMID:21510992 | susceptibility, IAGP PMID:11561111
- SNRPD2: IDA PMID:11823543
- EPOR: IDA PMID:23151030
- TERT: EXP from CTD PMID:26808113
- HSPD1: IEP PMID:8255671
- PARP1: ISO PMID:17182544
- TLR7: IAGP from ClinVar; IAGP from ClinVar PMID:38324161; ISS from MouseDO
- ESR2: IEP PMID:17874259; IEP PMID:20627037; ISO PMID:17336162 | susceptibility, IAGP PMID:20305046; IAGP PMID:20961965
- CD46: severity, IEP PMID:22247341
- C3AR1: ISO PMID:17544263
- THBD: IEP PMID:18484695
- KLKB1: susceptibility, IAGP PMID:19307730
- IL12B: EXP from CTD PMID:19838195
- TAB2: IEP PMID:22660635
- IL21: EXP from CTD PMID:17911475 | susceptibility, IAGP PMID:23236436
- CFB: EXP from CTD PMID:19838195
- CD4: treatment, ISO PMID:7914411
- LPA: IEP PMID:20026018
- ADAMTS13: IEP PMID:12935979
- BLK: EXP from CTD PMID:19838193; IAGP from ClinVar; IAGP from ClinVar PMID:18204098; 3 more
- IL13: IEP PMID:12051401
- ACP5: IAGP from ClinVar PMID:21217752
- RETN: IEP PMID:21885493
- ETS1: EXP from CTD PMID:19838193
- CXCR2: severity, IEP PMID:14596426
- DNASE1L3: EXP from CTD PMID:22019780; IAGP from ClinVar PMID:25741868
- NAT2: susceptibility, IAGP PMID:10599336
- IL1RN: IAGP PMID:17176440; IEP PMID:20805419
- CA2: IDA PMID:12806141
- HLA-DRB1: EXP from CTD PMID:11436868; IAGP PMID:20191587; IAGP PMID:21658414 | susceptibility, IAGP PMID:12651073
- MMD: IEP PMID:31684818
- TNF: IAGP PMID:11607787; IAGP from ClinVar PMID:12759288; IEP PMID:15642275; 1 more
- CIITA: IAGP PMID:15897313 | resistance, IAGP PMID:17693604
- RASGRP3: EXP from CTD PMID:19838193
- STAT4: EXP from CTD PMID:18204446; IAGP from ClinVar; IAGP from OMIM; 7 more | onset, IAGP PMID:23049788 | treatment, ISO PMID:16920939
- SELL: IEP PMID:20512127
- MEFV (MEFV innate immunity regulator, pyrin): IAGP from ClinVar PMID:10090880
- CD80: IEP PMID:20653937
- C4B: IAGP PMID:17503323; ISS from MouseDO
- JAZF1: EXP from CTD PMID:19838195
- HSPA1A: IAGP PMID:20498198
- CD40: IAGP PMID:23256180 | susceptibility, IAGP PMID:21914625
- IL17A: IEP PMID:20493423; IEP PMID:22660635
- LDLR: IEP PMID:19811272
- FCGR3A: IAGP PMID:25154742; IEP PMID:21370226 | susceptibility, IAGP PMID:18625651
- CR2: EXP from CTD; IAGP from ClinVar PMID:17576681; IAGP from ClinVar PMID:24029428; 3 more | susceptibility, IAGP from OMIM
- FAS: EXP from CTD PMID:36999444; IEP PMID:7531628; IEP PMID:9182923; 1 more | susceptibility, IAGP PMID:23053964
- SLC11A1: IAGP PMID:21233146
- ANXA3: EXP from CTD PMID:22446963
- CCL2: susceptibility, IAGP PMID:20414371
- IRAK4: EXP from CTD PMID:28003376
- CFH: susceptibility, IAGP PMID:21637784
- TFPI: IEP PMID:11709459
- C3: severity, IDA PMID:7510492
- ENG: IAGP from ClinVar PMID:17576681
- CRP (C-reactive protein): EXP from CTD PMID:17718048 | disease progression, IDA PMID:17014014 | treatment, IDA PMID:8261665
- TNFRSF1A: severity, IEP PMID:8393677
- PHRF1: EXP from CTD PMID:18204446
- TLR5: EXP from CTD; IAGP from ClinVar PMID:25741868 | susceptibility, IAGP from OMIM
- HLA-DQA1: EXP from CTD PMID:11436868
- NOS2: ISO PMID:22011580
- IL23R: IEP PMID:21110900
- CSK: EXP from CTD PMID:23042117
- MIR196A2 (microRNA 196a-2): EXP from CTD PMID:27816459
- PDCD1: IAGP PMID:17228327; IDA PMID:19116915; ISS from MouseDO
- PRDM1: EXP from CTD PMID:19838195; ISS from MouseDO
- PIK3CG: ISO PMID:16365454
- TNFRSF1B: severity, IEP PMID:8393677
- PTGS2: EXP from CTD PMID:17761345
- IL5: IEP PMID:23054011
- CAST: IDA PMID:12367559
- FCGR2B: EXP from CTD; IAGP from ClinVar; IAGP PMID:19502269; 2 more | severity, IAGP PMID:26084639 | susceptibility, IAGP from OMIM; IAGP PMID:15153543; IAGP PMID:15895258 | treatment, ISO PMID:18156625; ISO PMID:20530521
- ACE: IEA from GAD PMID:15118671
- SNRPC (small nuclear ribonucleoprotein polypeptide C): IDA PMID:8647956
- SNRPD3: IDA PMID:17640359
- IL2: IDA PMID:6421522
- SYNGR1: EXP from CTD PMID:26808113
- HLA-DQB1: IAGP PMID:18552411; IAGP PMID:21658414 | susceptibility, IAGP PMID:12651073
- PPP2R2B: IEP PMID:21746932
- AGTR2: ISO PMID:21900645
- JAK2: ISO PMID:21880982
- CD226: EXP from CTD PMID:26808113
- CHEK2: IAGP from ClinVar PMID:15492928
- BLTP3A: EXP from CTD PMID:19838195
- SOD2: IAGP PMID:14611903
- RASGRP1: EXP from CTD PMID:26808113; ISS from MouseDO
- IKZF1: EXP from CTD PMID:19838193
- TNFAIP3: EXP from CTD PMID:19165918
- ELN: IDA PMID:12643515
- DNMT1: IEP PMID:21595664
- BANK1: EXP from CTD PMID:18204447 | susceptibility, IAGP PMID:18204447
- VCAM1: severity, IEP PMID:18693542
- TNFSF4: EXP from CTD PMID:18059267
- CX3CR1: severity, IEP PMID:21180278
- ASPM: IAGP from ClinVar PMID:19028728
- NCF1: EXP from CTD PMID:28135245
- CENPA (centromere protein A): HDA PMID:28460084
- PRF1: severity, IEP PMID:21906646
- MKI67: IEP PMID:21693493
- IL4: EXP from CTD PMID:18158872
- C5AR1 (complement C5a receptor 1): ISO PMID:17544263
- HSPA1L: IAGP PMID:20498198
- ITGAM: EXP from CTD PMID:18204446
- MIR146A: IEP PMID:22660635; ISO PMID:22660635
- PCNX3: EXP from CTD PMID:26808113
- SOCS1 (suppressor of cytokine signaling 1): IAGP from ClinVar; ISO PMID:14499118
- MMP1 (matrix metallopeptidase 1): IEP PMID:9972954
- SNRPD1: severity, IDA PMID:12571858
- CCL4: disease progression, IEP PMID:16924394
- APOA1: severity, IDA PMID:20131231 | treatment, ISO PMID:20482780
- PGF: IEP PMID:19276301
- TREX1: EXP from CTD PMID:17660818 | susceptibility, IAGP from OMIM
- TCF7 (transcription factor 7): EXP from CTD PMID:26808113
- GSTM1: susceptibility, IAGP PMID:20226777
- C2: IEP PMID:6409476
- VIM: IDA PMID:3780056
- C1QA: EXP from CTD PMID:8840296; ISS from MouseDO
- IL1B: IAGP PMID:15470475; IEP PMID:22660635
- TAB3: IEP PMID:22660635
- CCR5: IEP PMID:21180278
- CCR3 (C-C motif chemokine receptor 3): severity, IEP PMID:21180278
- PTPN22: EXP from CTD PMID:18204446; IAGP PMID:17092257; IAGP PMID:23076337 | susceptibility, IAGP PMID:18981062; IAGP PMID:23950893
- UNC93B1: IAGP from ClinVar PMID:38780621; ISS from MouseDO
- CSF1: ISO PMID:15383612
- PXK: EXP from CTD PMID:18204446
- FCGR2A: EXP from CTD PMID:18204446; IAGP PMID:17092257; IAGP PMID:18204446; 4 more | susceptibility, IAGP from OMIM
- RPL14: IDA PMID:12051391
- CYP1A1: IAGP PMID:10599336; IAGP PMID:14611903 | susceptibility, IAGP PMID:19561157
- IFNG (interferon gamma): IEP PMID:22660635; IEP PMID:22759859; ISO PMID:29925830
- IL10: EXP from CTD PMID:19838195; IAGP PMID:12486603
- TLR9: ISO PMID:21592581 | severity, ISO PMID:16973389 | susceptibility, IAGP PMID:19130296
- CLU: EXP from CTD PMID:15304052; IEP PMID:10090169
- DDX3X (DEAD-box helicase 3 X-linked): IAGP from ClinVar PMID:25741868
- SH2B3: EXP from CTD PMID:19838195
- CARD11: IAGP from ClinVar PMID:28492532
- RPL12: IDA PMID:11161982
- CLEC16A: EXP from CTD PMID:19838195
- YWHAB: IEA from GAD PMID:15118671
- SFTPD: IEP PMID:19833760
- F2 (coagulation factor II, thrombin): IDA PMID:20807656 | susceptibility, IAGP PMID:21239755
- IL6: EXP from CTD PMID:18158872
- IRF8: susceptibility, IAGP PMID:27021335
- TNIP1: EXP from CTD PMID:19838193
- IL21R: EXP from CTD PMID:17911475; IAGP PMID:19644854; ISO PMID:19164519; 1 more
- AGER: IAGP PMID:22513366
- C4A: IAGP PMID:17503323
- NOD2: IEP PMID:21886831 | susceptibility, IAGP PMID:16642031
- TLR4: ISO PMID:19841185
- TAP2: susceptibility, IAGP PMID:12634240
- SIGLEC6: EXP from CTD PMID:26808113
- CHAF1A: IDA PMID:24836587
- CTLA4: IAGP PMID:18185908; IAGP from ClinVar PMID:25741868 | disease progression, ISO PMID:19966213
- DEF6 (DEF6 guanine nucleotide exchange factor): EXP from CTD PMID:26808113; ISS from MouseDO
- CAT (catalase): EXP from CTD PMID:27497885
- IRF5: EXP from CTD PMID:18204446; IAGP from ClinVar; IAGP from ClinVar PMID:25741868 | susceptibility, IAGP from OMIM
- DNASE1 (deoxyribonuclease 1): EXP from CTD; IAGP from ClinVar; IAGP from ClinVar PMID:10835632; 5 more | susceptibility, IAGP from OMIM
- MIR23B: IEP PMID:22660635; ISO PMID:22660635 | treatment, ISO PMID:22660635
- ADIPOQ: ISO PMID:19109165
- MT-ATP6: IAGP PMID:18708297
- DNASE2: IAGP from ClinVar
- PRL: EXP from CTD PMID:14870917
- P2RY12: EXP from CTD PMID:15304052; IEP PMID:15304052
- CA1: IDA PMID:12806141
- SNRNP70: IDA PMID:22454191; ISO PMID:10940910

Genes annotated directly: ISS from MouseDO (22):
CDKN1A, EP300, GADD45A, IKZF3, INPP5D, JAK1, JUNB, LBR, LYN, MAN2A1, MIMS2, MTA2, PLD4, POLB, PPARG, PTPRC, RASSF5, RC3H1, RO60, RXRA, TNFRSF13B, TRAF3IP2

Shown not to apply (9):
- FCGR2A : no association, IAGP PMID:11561111
- CIITA : no association, IAGP PMID:17711409
- TAP1 (transporter 1, ATP binding cassette subfamily B member): no association, IAGP PMID:9014588
- TAP2 : no association, IAGP PMID:9014588
- DNMT1 : no association, IEP PMID:18194272
- CRP : no association, IDA PMID:20039408
- TNFRSF1B : no association, IAGP PMID:11607787
- CCL2 : no association, IAGP PMID:11844145
- FCGR2B : no association, IAGP PMID:26084639

Further genes annotated to more specific terms (24):
APOC3, C1QB, C1QC, CCL3, CCR1, COL1A1, EGF, FCGR3B, IL18, INA, MIR125A, MMP2, MMP9, MPO, MTOR, MUC20, NR3C1, OTUB1, SELP, SERPING1, SNRPE, STAT1, STAT6, TNFRSF11B
